Organism: Homo sapiens
Source: Enrichr library Orphanet Augmented 2021
Set type: genes associated with a disease
Resource: http://www.orphadata.org/

Genes (101):
ABI2, AL022397, AMER3, AP3B2, ASTN1, ATCAY, B3GALT1, C11orf87, CACNA1B, CACNG7, CADPS, CDH7, CELF4, CELF5, CLVS2, CPEB1, CPT1C, CSMD2, CSRNP3, CTNNA2, DCX, DDX25, DGKI, DNAJC18, DPP6,
DZIP1, EFR3B, ELAVL2, ELAVL3, ERC2, FAM171B, FAT3, FAXC, FMN2, FRMPD4, FRRS1L, GABBR2, GABRB3, GAP43, GDAP1L1, GPM6A, GPR137C, GPR85, GRIA4, GRID2, GRIK2, GRM3, INA, INPP5F, KCTD16,
KIAA1549L, LHFPL4, LRCH2, LRRC49, LSAMP, MAGI2, MGAT4C, MMP16, NALF1, NEFM, NLGN1, NOVA1, NTNG1, OPCML, PAK3, PCDH10, PCDHA10, PLD5, PLPPR5, PNMA2, PNMA8A, PTPRN, PURG, RAB3B, RGS7,
RIMS2, RIPPLY2, RND2, RPS6KA6, SCG3, SCN2A, SCN3B, SLC24A2, SLC35F1, SLC6A15, SLC7A14, SLITRK1, SLITRK5, SOX11, SRRM4, ST8SIA3, SYT14, SYT16, TMEM130, TMEM132B, TRPM3, UNC13A, UNC5D, UNC79, WNK3,
ZDHHC22

Set: Autosomal recessive cerebellar ataxia-psychomotor delay syndrome ORPHA:284271
